# negative regulation of SNARE complex assembly (GO:0035544)

Organism: Mus musculus
Source: miEAA, GO Annotations indirect mature

microRNAs (5):
- mmu-miR-677-5p
- mmu-miR-667-3p
- mmu-miR-223-3p
- mmu-miR-181a-5p
- mmu-miR-344f-5p
